Organism: Danio rerio
Source: Alliance of Genome Resources disease annotations
Evidence codes: IEA electronic annotation

Associated genes (1):
- tpm3 (tropomyosin 3): implicated via orthology, IEA based on TPM3 (Hsa)

Disease: congenital myopathy 4B
A congenital myopathy that is characterized by the onset of muscle weakness in infancy or early childhood and that has material basis in homozygous or compound heterozygous mutation in the alpha-tropomyosin-3 gene (TPM3) on chromosome 1q21.
Identifier: DOID:0110926
Synonyms: autosomal recessive congenital myopathy 4B; cap myopathy, TPM3-related; CMYO4B; CMYP4B; NEM1; nemaline myopathy 1
Parent terms: is a autosomal recessive disease; is a congenital myopathy; is a nemaline myopathy
